# protein localization to non-motile cilium

Organism: Mus musculus
Source: Gene Ontology annotations
Aspect: biological process
Evidence codes: IDA direct assay; IEA electronic annotation; IMP mutant phenotype; ISO sequence orthology; ISS sequence or structural similarity

A process in which a protein is transported to, or maintained in, a location within a non-motile cilium.

Genes annotated directly (16):
- Arrb1 (arrestin, beta 1): involved in, IDA PMID:18497258
- Kif3a (kinesin family member 3A): involved in, IDA PMID:18497258
- Tulp1 (TUB like protein 1): involved in, IEA
- Wdr19 (WD repeat domain 19): involved in, IEA; ISO
- Gfy (golgi-associated olfactory signaling regulator): acts upstream of or within, IMP PMID:23926254
- Arrb2 (arrestin, beta 2): involved in, IDA PMID:18497258
- Ttc21b (tetratricopeptide repeat domain 21B): acts upstream of or within, IMP (occurs in arcuate nucleus; has input Adcy3) PMID:27482817
- Rpgr (retinitis pigmentosa GTPase regulator): involved in, ISS; ISO
- Tulp3 (TUB like protein 3): involved in, IDA PMID:34346313; IDA PMID:40472089; IEA; ISO
- Arl6 (ADP-ribosylation factor-like 6): involved in, IDA PMID:24939912
- Tub (TUB bipartite transcription factor): involved in, IEA
- Wdr35 (WD repeat domain 35): involved in, IEA; ISO
- Gpr45 (G protein-coupled receptor 45): involved in, IMP PMID:40472089
- Tulp2 (TUB like protein 2): involved in, IEA
- Ift140 (intraflagellar transport 140): involved in, IEA; ISO
- Ift122 (intraflagellar transport 122): involved in, ISO

Further genes annotated to more specific terms (9):
Rom1, Pcare, Bbs4, Arl13a, Ift80, Zdhhc3, Arl13b, Spata7, Bbip1

Identifier: GO:0097499
Parent terms: is a protein localization to cilium
Child terms with annotated genes: receptor localization to non-motile cilium (5); protein localization to photoreceptor outer segment (7); protein localization to photoreceptor connecting cilium (1)
